microRNA set: PIGP
Species: Homo sapiens
Database: miEAA, miRTarBase mature

microRNAs (67):
- hsa-let-7e-5p
- hsa-miR-103b
- hsa-miR-1208
- hsa-miR-1236-5p
- hsa-miR-125a-3p
- hsa-miR-1292-3p
- hsa-miR-134-5p
- hsa-miR-2113
- hsa-miR-214-5p
- hsa-miR-22-3p
- hsa-miR-298
- hsa-miR-3118
- hsa-miR-3127-3p
- hsa-miR-3136-5p
- hsa-miR-3150b-3p
- hsa-miR-3174
- hsa-miR-3179
- hsa-miR-320a-3p
- hsa-miR-323a-5p
- hsa-miR-378a-5p
- hsa-miR-411-5p
- hsa-miR-4267
- hsa-miR-4271
- hsa-miR-4433b-3p
- hsa-miR-4439
- hsa-miR-4446-5p
- hsa-miR-4513
- hsa-miR-452-5p
- hsa-miR-4524a-3p
- hsa-miR-4524b-3p
- hsa-miR-4539
- hsa-miR-4676-3p
- hsa-miR-4689
- hsa-miR-4708-3p
- hsa-miR-4710
- hsa-miR-4724-5p
- hsa-miR-4725-3p
- hsa-miR-4735-5p
- hsa-miR-4765
- hsa-miR-4775
- hsa-miR-4784
- hsa-miR-4790-3p
- hsa-miR-5010-3p
- hsa-miR-5586-5p
- hsa-miR-590-3p
- hsa-miR-6514-3p
- hsa-miR-6756-3p
- hsa-miR-6780b-5p
- hsa-miR-6783-5p
- hsa-miR-6790-3p
- hsa-miR-6807-5p
- hsa-miR-6811-3p
- hsa-miR-6821-3p
- hsa-miR-6826-3p
- hsa-miR-6828-5p
- hsa-miR-6832-3p
- hsa-miR-6832-5p
- hsa-miR-6855-3p
- hsa-miR-6857-3p
- hsa-miR-6858-5p
- hsa-miR-6864-5p
- hsa-miR-6882-3p
- hsa-miR-7515
- hsa-miR-7855-5p
- hsa-miR-876-3p
- hsa-miR-890
- hsa-miR-892c-3p
